Compound: PD132478
Species: Homo sapiens
Database: Probes & Drugs

Targets (4):
- CYP2D6 (cytochrome P450 family 2 subfamily D member 6 (gene/pseudogene)): biochemical pActivity 5.5
- CYP3A4 (cytochrome P450 family 3 subfamily A member 4): biochemical pActivity 4.9
- CYP2C19 (cytochrome P450 family 2 subfamily C member 19): biochemical pActivity 5.6
- CYP1A2 (cytochrome P450 family 1 subfamily A member 2): biochemical pActivity 5.0
